retinal pigment epithelium development
Xenopus tropicalis, Gene Ontology annotations

The progression of the retinal pigment epithelium over time, from its initial formation to the mature structure. The retinal pigment epithelium is the melanin-containing layer of cells between the retina and the choroid that absorbs scattered and reflected light and removes waste products produced by the photoreceptor cells.

Identifier: GO:0003406
Parent terms: is a epithelium development; part of retina development in camera-type eye
Aspect: biological process
Evidence codes: IBA biological aspect of ancestor

Genes annotated directly (1):
- cldn19 (claudin 19): involved in, IBA
